GO0045165 cell fate commitment
Homo sapiens, miEAA, miRWalk GO mature

microRNAs (54):
hsa-let-7a-5p hsa-let-7b-5p hsa-let-7d-5p hsa-let-7f-5p hsa-miR-1-3p hsa-miR-122-5p hsa-miR-124-3p hsa-miR-125b-5p hsa-miR-127-3p hsa-miR-128-3p hsa-miR-130a-3p hsa-miR-130b-3p hsa-miR-138-5p hsa-miR-146a-5p hsa-miR-148a-3p hsa-miR-148b-3p hsa-miR-155-5p hsa-miR-16-5p hsa-miR-181a-5p hsa-miR-183-5p hsa-miR-186-5p hsa-miR-192-5p hsa-miR-194-5p hsa-miR-196a-5p hsa-miR-197-3p
hsa-miR-19a-3p hsa-miR-19b-1-5p hsa-miR-200a-3p hsa-miR-200b-3p hsa-miR-20b-5p hsa-miR-21-5p hsa-miR-215-5p hsa-miR-221-3p hsa-miR-26b-5p hsa-miR-27a-3p hsa-miR-27b-3p hsa-miR-302d-3p hsa-miR-30a-5p hsa-miR-30d-5p hsa-miR-324-5p hsa-miR-335-5p hsa-miR-340-5p hsa-miR-34a-5p hsa-miR-372-3p hsa-miR-375-3p hsa-miR-378a-3p hsa-miR-423-3p hsa-miR-424-5p hsa-miR-484 hsa-miR-562
hsa-miR-615-3p hsa-miR-652-3p hsa-miR-877-3p hsa-miR-9-5p
